Organism: Canis lupus familiaris
Source: Gene Ontology annotations
Aspect: biological process
Evidence codes: IBA biological aspect of ancestor; IEA electronic annotation

Genes annotated directly (7):
- GMNN (geminin DNA replication inhibitor): involved in, IBA; IEA
- KAT7 (lysine acetyltransferase 7): involved in, IEA
- WRNIP1 (WRN helicase interacting protein 1): involved in, IEA
- CDT1 (chromatin licensing and DNA replication factor 1): involved in, IEA; IBA
- TICRR (TOPBP1 interacting checkpoint and replication regulator): involved in, IBA; IEA
- GMNC (geminin coiled-coil domain containing): involved in, IBA
- MCIDAS (multiciliate differentiation and DNA synthesis associated cell cycle protein): involved in, IBA; IEA

GO term: regulation of DNA-templated DNA replication initiation
Any process that modulates the frequency, rate or extent of initiation of DNA-dependent DNA replication; the process in which DNA becomes competent to replicate. In eukaryotes, replication competence is established in early G1 and lost during the ensuing S phase.
Identifier: GO:0030174
Synonyms: DNA replication licencing; DNA replication licensing; regulation of DNA-dependent DNA replication initiation
Parent terms: is a regulation of DNA-templated DNA replication
Regulates: regulates DNA replication initiation
Child terms with annotated genes: negative regulation of DNA-templated DNA replication initiation (1); regulation of mitotic DNA replication initiation (1)
